Relations of Homo sapiens TINF2 in curated interaction databases, through Pathway Commons

TINF2 interacts with ACD (IntAct/DIP/BioGRID/HPRD) [PMID 15181449, 15231715, 15383534, 16880378, 21044950, 25416956 and 7 more]; ACOT7 (IntAct/BioGRID) [PMID 21044950]; ACTB (IntAct/BioGRID) [PMID 21044950]; ADA (IntAct/BioGRID) [PMID 21044950]; AFAP1L2 (IntAct/BioGRID) [PMID 21044950]; AIPL1 (IntAct/BioGRID) [PMID 21044950]; AK1 (IntAct/BioGRID) [PMID 21044950]; ANKMY2 (IntAct/BioGRID) [PMID 21044950]; ANXA4 (IntAct/BioGRID) [PMID 21044950]; ANXA5 (IntAct/BioGRID) [PMID 21044950]; ANXA8 (IntAct/BioGRID) [PMID 21044950]; ANXA8L1 (BioGRID) [PMID 21044950]; APOBEC3F (IntAct/BioGRID) [PMID 21044950]; APPL2 (IntAct/BioGRID) [PMID 21044950]; ARHGDIA (IntAct/BioGRID) [PMID 21044950]; ARID3B (IntAct/BioGRID) [PMID 21044950]; BAG3 (IntAct/BioGRID) [PMID 21044950]; BIN2 (IntAct/BioGRID) [PMID 21044950]; BRCA1 (IntAct/BioGRID) [PMID 29656893, 34112789]; C10orf88 (IntAct/BioGRID) [PMID 28514442, 33961781]; CALD1 (IntAct/BioGRID) [PMID 21044950]; CCDC43 (IntAct/BioGRID) [PMID 21044950]; CCDC82 (IntAct/BioGRID) [PMID 26496610]; CCDC9 (IntAct/BioGRID) [PMID 21044950]; CKB (IntAct/BioGRID) [PMID 21044950].
TINF2 interacts with CLK3 (IntAct/BioGRID) [PMID 21044950]; CPNE3 (IntAct/BioGRID) [PMID 21044950]; CRYGS (IntAct/BioGRID) [PMID 21044950]; CSNK2A1 (BioGRID) [PMID 29581185]; CTTN (IntAct/BioGRID) [PMID 21044950]; DBN1 (IntAct/BioGRID) [PMID 21044950]; DCLRE1B (IntAct/BioGRID) [PMID 26496610]; DCX (IntAct/BioGRID) [PMID 21044950]; DHFR2 (IntAct/BioGRID) [PMID 21044950]; DPM3 (IntAct/BioGRID) [PMID 26496610]; DPP3 (IntAct/BioGRID) [PMID 21044950]; EEF1D (IntAct/BioGRID) [PMID 21044950]; EHD1 (IntAct/BioGRID) [PMID 26496610]; EIF4B (IntAct/BioGRID) [PMID 21044950]; ENO2 (IntAct/BioGRID) [PMID 21044950]; FAM131B (IntAct/BioGRID) [PMID 21044950]; FERMT3 (IntAct/BioGRID) [PMID 21044950]; FKBP5 (IntAct/BioGRID) [PMID 26496610]; FKBP6 (IntAct/BioGRID) [PMID 21044950]; GAPDH (IntAct/BioGRID) [PMID 21044950]; GCC1 (IntAct/BioGRID) [PMID 26496610]; GNMT (IntAct/BioGRID) [PMID 21044950]; GOLGA1 (IntAct/BioGRID) [PMID 26496610]; H4C1 (BioGRID) [PMID 30804502]; H4C11 (BioGRID) [PMID 30804502].
TINF2 interacts with H4C12 (BioGRID) [PMID 30804502]; H4C13 (BioGRID) [PMID 30804502]; H4C14 (BioGRID) [PMID 30804502]; H4C15 (BioGRID) [PMID 30804502]; H4C16 (BioGRID) [PMID 30804502]; H4C2 (BioGRID) [PMID 30804502]; H4C3 (BioGRID) [PMID 30804502]; H4C4 (BioGRID) [PMID 30804502]; H4C5 (BioGRID) [PMID 30804502]; H4C6 (BioGRID) [PMID 30804502]; H4C8 (BioGRID) [PMID 30804502]; H4C9 (BioGRID) [PMID 30804502]; HNMT (IntAct/BioGRID) [PMID 21044950]; HOXA3 (IntAct/BioGRID) [PMID 21044950]; HSP90AB1 (IntAct/BioGRID) [PMID 21044950]; IPO5 (IntAct/BioGRID) [PMID 21044950]; KCTD17 (IntAct/BioGRID) [PMID 21044950]; LASP1 (IntAct/BioGRID) [PMID 21044950]; LDHA (IntAct/BioGRID) [PMID 21044950]; LGALSL (IntAct/BioGRID) [PMID 21044950]; LPP (BioGRID) [PMID 20634563]; LTA4H (IntAct/BioGRID) [PMID 21044950]; MAP2K3 (IntAct/BioGRID) [PMID 21044950]; MCPH1 (DIP) [PMID 19287395]; MDC1 (IntAct/BioGRID) [PMID 29656893].
TINF2 interacts with MRE11 (IntAct/BioGRID) [PMID 26496610]; MTNR1B (IntAct/BioGRID) [PMID 26514267]; NCDN (IntAct/BioGRID) [PMID 21044950]; NOL3 (IntAct/BioGRID) [PMID 21044950]; NUDC (IntAct/BioGRID) [PMID 21044950]; NUDCD2 (IntAct/BioGRID) [PMID 21044950]; OR2H1 (IntAct/BioGRID) [PMID 21044950]; PACS2 (IntAct/BioGRID) [PMID 26496610]; PAGE2 (IntAct/BioGRID) [PMID 21044950]; PAK1IP1 (BioGRID) [PMID 15316005]; PEX5 (IntAct/BioGRID) [PMID 21044950]; PFKP (IntAct/BioGRID) [PMID 21044950]; PGM1 (IntAct/BioGRID) [PMID 21044950]; PGM2 (IntAct/BioGRID) [PMID 21044950]; PHPT1 (IntAct/BioGRID) [PMID 21044950]; PKM (IntAct/BioGRID) [PMID 21044950]; POT1 (IntAct/DIP/BioGRID/HPRD) [PMID 12768206, 15181449, 15231715, 15316005, 15383534, 16880378 and 7 more]; PPP1R10 (DIP) [PMID 19287395]; PPP1R2 (IntAct/BioGRID) [PMID 21044950]; PPP3R1 (IntAct/BioGRID) [PMID 26496610]; PPP6R3 (IntAct/BioGRID) [PMID 21044950]; PRKCB (IntAct/BioGRID) [PMID 21044950]; PRKDC (IntAct/BioGRID) [PMID 26496610]; REM2 (IntAct/BioGRID) [PMID 21044950]; RGS14 (IntAct/BioGRID) [PMID 21044950].
TINF2 interacts with RIGI (BioGRID) [PMID 32513696]; RPSA (IntAct/BioGRID) [PMID 21044950]; SARS1 (IntAct/BioGRID) [PMID 21044950]; SCRN2 (IntAct/BioGRID) [PMID 21044950]; SIAH2 (BioGRID) [PMID 22064479]; SIRT2 (IntAct/BioGRID) [PMID 26496610]; SLX4IP (BioGRID) [PMID 34187905]; SRRT (IntAct/BioGRID) [PMID 26496610]; STAG1 (IntAct/BioGRID) [PMID 17962804]; STT3B (IntAct/BioGRID) [PMID 30021884]; STUB1 (BioGRID) [PMID 21044950]; SULT1C2 (IntAct/BioGRID) [PMID 21044950]; TAF1 (IntAct/BioGRID) [PMID 26496610]; TAGLN (IntAct/BioGRID) [PMID 21044950]; TBL1X (IntAct/BioGRID) [PMID 21044950]; TERF1 (BIND/IntAct/DIP/BioGRID/HPRD) [PMID 10581025, 11701125, 15133513, 15181449, 15231715, 15316005 and 14 more]; TERF2 (BIND/IntAct/DIP/BioGRID/HPRD) [PMID 15181449, 15231715, 15292264, 15316005, 15383534, 16880378 and 9 more]; TERF2IP (IntAct/DIP/BioGRID/HPRD) [PMID 15181449, 15316005, 15383534, 16880378, 19287395, 26496610 and 2 more]; TFR2 (BioGRID) [PMID 18202258]; TFRC (BioGRID) [PMID 18202258]; TNKS (IntAct/BioGRID) [PMID 15133513, 28514442, 33961781]; TOMM34 (IntAct/BioGRID) [PMID 21044950]; TOP3A (IntAct) [PMID 18418389]; TP53BP1 (IntAct/BioGRID) [PMID 29656893]; TPP1 (BioGRID) [PMID 25172512].
TINF2 interacts with TRIM15 (IntAct/BioGRID) [PMID 21044950]; TRIM16 (IntAct/BioGRID) [PMID 21044950]; TRIM27 (IntAct/BioGRID) [PMID 26496610]; TRIP10 (IntAct/BioGRID) [PMID 21044950]; TRIP6 (BioGRID) [PMID 20634563]; TUBB (IntAct/BioGRID) [PMID 21044950]; TUBB2A (IntAct) [PMID 21044950]; TUBB4A (IntAct/BioGRID) [PMID 26496610]; TUBB4B (IntAct/BioGRID) [PMID 21044950]; TXNDC17 (IntAct/BioGRID) [PMID 21044950]; UCHL1 (IntAct/BioGRID) [PMID 21044950]; VAMP3 (IntAct/BioGRID) [PMID 26496610]; VIPR1 (IntAct/BioGRID) [PMID 21988832]; WRN (IntAct/BioGRID) [PMID 26496610]; XRCC6 (IntAct/BioGRID) [PMID 26496610]; XRN2 (BioGRID) [PMID 34112789]; YWHAG (IntAct/BioGRID) [PMID 21044950]; ZFP36L1 (IntAct/BioGRID) [PMID 21044950]; ZNF790 (IntAct/BioGRID) [PMID 21044950].
TINF2 is in a complex with ACD (IntAct/CORUM) [PMID 14681455, 15181449, 15231715, 15316005, 15383534, 20125188 and 4 more]; MRE11 (CORUM) [PMID 15383534]; POT1 (IntAct/CORUM) [PMID 14681455, 15181449, 15231715, 15316005, 15383534, 20125188 and 4 more]; RAD50 (CORUM) [PMID 15316005, 15383534]; TERF1 (IntAct/CORUM) [PMID 14681455, 15133513, 15181449, 15231715, 15316005, 15383534 and 5 more]; TERF2 (IntAct/CORUM) [PMID 14681455, 15181449, 15316005, 15383534, 20125188, 21346783 and 3 more]; TERF2IP (IntAct/CORUM) [PMID 14681455, 15181449, 15316005, 15383534, 20125188, 21346783 and 3 more]; TNKS (CORUM) [PMID 15133513, 15316005]; XRCC5 (CORUM) [PMID 15383534]; XRCC6 (CORUM) [PMID 15383534].